Organism: Mus musculus
Source: TransmiR v3, literature

Repressed microRNAs (1):
- mmu-mir-378: Hepa1-6;liver, ChIP, Luciferase reporter assay; PMID 29625129

Transcription factor: Nrf1 (nuclear respiratory factor 1)
